Organism: Homo sapiens
Source: Harmonizome dataset DisGeNET Gene-Disease Associations
Set type: disease
Association: gene-disease associations curated from genetic association studies
Measurement: genetic association by data aggregation from genome-wide association and other genetic association studies

Genes (81):
- ABCD1 (ATP binding cassette subfamily D member 1)
- AFDN (afadin, adherens junction formation factor)
- AFG3L2 (AFG3 like matrix AAA peptidase subunit 2)
- AGTPBP1 (ATP/GTP binding carboxypeptidase 1)
- APP (amyloid beta precursor protein)
- APRT (adenine phosphoribosyltransferase)
- AR (androgen receptor)
- ATM (ATM serine/threonine kinase)
- BNIP3 (BCL2 interacting protein 3)
- CAPN3 (calpain 3)
- CD55 (CD55 molecule (Cromer blood group))
- CDKN2B (cyclin dependent kinase inhibitor 2B)
- CHCHD10 (coiled-coil-helix-coiled-coil-helix domain containing 10)
- CREBBP (CREB binding lysine acetyltransferase)
- CYBB (cytochrome b-245 beta chain)
- DCTN4 (dynactin subunit 4)
- DES (desmin)
- DISC1 (DISC1 scaffold protein)
- DLD (dihydrolipoamide dehydrogenase)
- ELF4 (E74 like ETS transcription factor 4)
- FH (fumarate hydratase)
- FMR1 (fragile X messenger ribonucleoprotein 1)
- FUS (FUS DNA/RNA binding protein)
- GABPA (GA binding protein transcription factor subunit alpha)
- GPX4 (glutathione peroxidase 4)
- GTF2H1 (general transcription factor IIH subunit 1)
- HADHA (hydroxyacyl-CoA dehydrogenase trifunctional multienzyme complex subunit alpha)
- HIF1A (hypoxia inducible factor 1 subunit alpha)
- HSPB1 (heat shock protein family B (small) member 1)
- HSPB2 (heat shock protein family B (small) member 2)
- HSPB3 (heat shock protein family B (small) member 3)
- ITPA (inosine triphosphatase)
- KHDRBS1 (KH RNA binding domain containing, signal transduction associated 1)
- LRRK2 (leucine rich repeat kinase 2)
- MAPK7 (mitogen-activated protein kinase 7)
- MAPK8 (mitogen-activated protein kinase 8)
- MARCKS (myristoylated alanine rich protein kinase C substrate)
- MEFV (MEFV innate immunity regulator, pyrin)
- MFAP1 (microfibril associated protein 1)
- MFN2 (mitofusin 2)
- MRPL28 (mitochondrial ribosomal protein L28)
- MST1 (macrophage stimulating 1)
- MTOR (mechanistic target of rapamycin kinase)
- NFE2L2 (NFE2 like bZIP transcription factor 2)
- NOS3 (nitric oxide synthase 3)
- NOTCH3 (notch receptor 3)
- NUP62 (nucleoporin 62)
- NXT1 (nuclear transport factor 2 like export factor 1)
- PARL (presenilin associated rhomboid like)
- PDK4 (pyruvate dehydrogenase kinase 4)
- PHB2 (prohibitin 2)
- PINK1 (PTEN induced kinase 1)
- PLA2G6 (phospholipase A2 group VI)
- PLEC (plectin)
- PMP22 (peripheral myelin protein 22)
- POLG (DNA polymerase gamma, catalytic subunit)
- PPARGC1A (PPARG coactivator 1 alpha)
- PSEN1 (presenilin 1)
- SARDH (sarcosine dehydrogenase)
- SCO2 (synthesis of cytochrome C oxidase 2)
- SDHB (succinate dehydrogenase complex iron sulfur subunit B)
- SDS (serine dehydratase)
- SIRT1 (sirtuin 1)
- SIRT3 (sirtuin 3)
- SNCA (synuclein alpha)
- SOD1 (superoxide dismutase 1)
- SORD (sorbitol dehydrogenase)
- SQSTM1 (sequestosome 1)
- STARD7 (StAR related lipid transfer domain containing 7)
- SUB1 (SUB1 regulator of transcription)
- SYP (synaptophysin)
- TAFAZZIN (tafazzin, phospholipid-lysophospholipid transacylase)
- TARDBP (TAR DNA binding protein)
- TFEB (transcription factor EB)
- TIMM8A (translocase of inner mitochondrial membrane 8A)
- TP53 (tumor protein p53)
- TRPC3 (transient receptor potential cation channel subfamily C member 3)
- UCP1 (uncoupling protein 1)
- VCP (valosin containing protein)
- WDR45 (WD repeat domain 45)
- ZNF746 (zinc finger protein 746)

Gene list: Mitochondrial Abnormalities
Link: https://www.disgenet.org/browser/0/1/0/C4020732
